# response to symbiont

Organism: Drosophila melanogaster
Source: Gene Ontology annotations
Aspect: biological process
Evidence codes: IGI genetic interaction; IMP mutant phenotype

Any process that results in a change in state or activity of a cell or an organism (in terms of movement, secretion, enzyme production, gene expression, etc.) as a result of a stimulus from a symbiont, an organism living with an organism of a different species in close physical association. The symbiont is defined as the smaller of the organisms involved in a symbiotic interaction.

Genes annotated directly (4):
- kn (knot): involved in, IMP PMID:15314643
- N (Notch): involved in, IMP PMID:12445385
- br (broad): involved in, IMP PMID:11846478
- ecd (ecdysoneless): involved in, IGI with hop PMID:11846478; IMP PMID:11846478

Further genes annotated to more specific terms (1):
Ance

Identifier: GO:0009608
Parent terms: is a response to other organism
Child terms with annotated genes: response to symbiotic bacterium (1)
